Organism: Rattus norvegicus
Source: Rat Genome Database disease ontology annotations
Evidence codes: ISO sequence orthology; ISS sequence or structural similarity

Genes annotated directly (3):
- Nefl (neurofilament light chain): ISO PMID:30048013
- Mir146a (microRNA 146a): susceptibility, ISO PMID:29216791
- Prnp (prion protein): ISO from CTD; ISO from OMIM; ISO from ClinVar PMID:10050890; 1 more

Disease: fatal familial insomnia
A prion disease that is characterized by insomnia, hallucinations, dementia and death, located in the brain.
Identifier: DOID:0050433
Synonyms: familial fatal insomnias; FFI
Parent terms: is a prion disease; is a Sleep Initiation and Maintenance Disorders
